# FKH1 (forkhead family transcription factor FKH1)

Organism: Saccharomyces cerevisiae
Source: TFLink, small-scale evidence

Targets (20):
- CLB4 (B-type cyclin CLB4): chromatin immunoprecipitation array,quantitative reverse transcription pcr [Yeastract]; PMID 12399584, 11572776, 15343339, 24504085, 28649434, 24170807
- PRT1 (translation initiation factor eIF3 core subunit b): northern blot [Yeastract]; PMID 27555611, 24170807
- VMA21 (Vma21p): quantitative pcr [Yeastract]; PMID 24170807, 29519938
- PHO5 (acid phosphatase PHO5): chromatin immunoprecipitation array,full identification by RNA sequencing,northern blot [Yeastract]; PMID 22265405, 24504085, 24170807, 19596791
- CDC5 (polo kinase CDC5): array technology/partial DNA sequence identification by hybridization,chromatin immunoprecipitation array,northern blot [Yeastract]; PMID 10894548, 24504085, 24170807, 27555611, 10959837
- VMA6 (H(+)-transporting V0 sector ATPase subunit d): chromatin immunoprecipitation assay,quantitative pcr [Yeastract]; PMID 24170807, 29519938
- SNF1 (AMP-activated serine/threonine-protein kinase catalytic subunit SNF1): chromatin immunoprecipitation array,reverse transcription pcr [Yeastract]; PMID 27099939, 24504085, 24170807
- MSB2 (Msb2p): quantitative reverse transcription pcr [Yeastract]; PMID 24170807, 20333241
- VMA10 (H(+)-transporting V1 sector ATPase subunit G): quantitative pcr [Yeastract]; PMID 24170807, 29519938
- VMA13 (H(+)-transporting V1 sector ATPase subunit H): chromatin immunoprecipitation array,quantitative pcr [Yeastract]; PMID 24170807, 24504085, 29519938
- CLN2 (cyclin CLN2): northern blot [Yeastract]; PMID 27555611, 24170807
- SWI5 (DNA-binding transcription factor SWI5): array technology/partial DNA sequence identification by hybridization,chromatin immunoprecipitation array,chromatin immunoprecipitation assay,northern blot,tag visualisation by enzyme assay [Yeastract]; PMID 10894549, 24504085, 22265405, 10959837, 24170807, 27555611 and 1 more
- CLB3 (B-type cyclin CLB3): quantitative reverse transcription pcr,western blot [Yeastract]; PMID 28649434, 24170807
- VMA1 (H(+)-transporting V1 sector ATPase subunit A): quantitative pcr [Yeastract]; PMID 24170807, 29519938
- VMA8 (H(+)-transporting V1 sector ATPase subunit D): quantitative pcr [Yeastract]; PMID 24170807, 29519938
- FLO11 (Flo11p): quantitative reverse transcription pcr [Yeastract]; PMID 24170807, 20333241
- HMO1 (Hmo1p): northern blot [Yeastract]; PMID 24170807, 25407679
- FKH2 (forkhead family transcription factor FKH2): chromatin immunoprecipitation array,chromatin immunoprecipitation assay,full identification by RNA sequencing,tag visualisation by enzyme assay [Yeastract]; PMID 11562353, 24504085, 27099939, 22265405, 24170807
- CLB1 (B-type cyclin CLB1): array technology/partial DNA sequence identification by hybridization,chromatin immunoprecipitation array,chromatin immunoprecipitation assay,quantitative reverse transcription pcr [Yeastract]; PMID 28649434, 24504085, 22265405, 24170807, 10894548
- CLB2 (B-type cyclin CLB2): array technology/partial DNA sequence identification by hybridization,chromatin immunoprecipitation array,chromatin immunoprecipitation assay,northern blot,quantitative reverse transcription pcr,reverse transcription pcr,tag visualisation by enzyme assay [Yeastract]; PMID 11572776, 24504085, 7565744, 15371544, 18045995, 10959837 and 14 more
